Organism: Homo sapiens
Source: GTRD 20.06
Method: at least one ChIP-seq meta-cluster of the factor in the promoter, -1000 to +100 bp from the transcription start site

Bound genes (527):
CRYZL1 DNAJC21 PDHB BECN1 ZNF341-AS1 ERF CCDC124 CDK18 EXOSC9 ARHGEF11 LHFPL2 MID1 VPS51 PDCD7 LINC02171 CMTR1 CHEK1 MT-TH ELOVL7 EFHD2 EDC3 HDAC6 GLUL ECHDC1 MBOAT2
SMURF2 SLC12A8 HEY2-AS1 TBL1XR1 RNF187 METTL1 WWC1 TSLIG2 MDK HIPK1-AS1 CRLF3 ENSG00000228903 MTA3 ZBTB34 IL1R1 APLP2 SRSF12 ZNF22-AS1 MT-TS2 KLHL22 PDE4D MT-TE DYNC1LI2-DT MT-TV FUCA2
COQ8B FASTKD4 APBA2 SCN8A MT-RNR1 ZNF682 AHDC1 SIAH2 AC124067.1 MNT NAXE SATB2-AS1 PXK TNFAIP3 LACC1 ANKRD10 CSRNP1 ENSG00000228265 CDYL CFL2 ENSG00000253695 HOOK1 ARRDC3 ENSG00000228323 BICD1
DHRS4L1 DNM1L DUBR DOK4 ENSG00000186301 MT-ND2 GAS1 EPOR CDKN2D SGO2 NR2F2-AS1 WNT9B CLDN10 SMARCAD1 COXFA4 ZNF614 MTCO3P12 AC011369.1 ENSG00000253330 ENSG00000250622 IRAG1-AS1 ATP6V1B2 PKM PDGFC ANKRD18B
NEDD4L ENTPD2 FKBP10 COX19 ZNF761 ZNF813 LINC01271 ADAMTS7P3 RTN4 HIPK1 CPLANE1 CASP3 PPA2 DRAP1 TCAM1P PEF1 LINC02709 NT5C2 EFHC1 SRF MIR574 ST6GAL2 RAI14 XNDC1N ENSG00000267642
HRK MRPS17 AC008676.1 ZNF426-DT SUPT16H S100A11 ENSG00000272994 VPS13D HIF1A-AS3 ASXL3 EPB41L3 ARRDC3-AS1 ENSG00000259685 LNCATV LOC105376429 CTDP1 GNAI1 ENSG00000261575 ALDH1A2 SLC25A33 NME7 HLCS SEMA3C AC245041.2 ENSG00000230021
MAGOHB RAB2A NOP56 SYDE2 PSTK PTCH1 MROH6 PSME3 CELSR1 ID2-AS1 ULK1 ENSG00000111671 P4HB FRMD6-AS1 NPL CTTNBP2 UBAP2 ADGRA2 ENSG00000205622 MAP2 RNF121 GABRP CHKA AC113398.2 LNC-LBCS
AC015795.1 AC018521.4 PIK3C2B NKX2-3 AL354892.1 TTLL7 PHF10 PKP4 SKIL SORL1 FRMD6 HM13-AS1 PARVA RAC2 SH3BP4 MTRES1 ENSG00000258017 LINC00957 LOC100289230 ENSG00000230140 CTBP1-DT CTXND1 OSBPL8 AC131254.2 RPL13P5
DESI2 LAMP1 MT-ND4 SSU72 LOC124900217 MYADM RAB12 AIMP1 PSD3 FRMPD2 RN7SL73P RSRC1 PINX1 AMIGO1 PDXDC1 DYNC1LI2 AGK-DT ACACA CFAP44 POPDC2 ABCA4 DPYD SVOPL TNNT2 HEY2
AGPAT3 CTBP1 PPP1R3E RESF1 MT-TM SEPTIN9 UBE2S PDE4D-AS1 EPS15 MAML3 MINK1 KIF21A KPTN VMA21 ENSG00000225446 LUZP1 ENSG00000279306 THY1 TPP2 CLCNKA C11orf68 ENSG00000226435 SCMH1-DT RERE MYO1D
AC125603.3 ADAMTS18 FAM163B PPP2R2A PRIMPOL ZNF426 CAPS2 TRNP1 CCDC122 CLDN14-AS1 ZNF527 GALNT7-DT AC106028.2 NCOA2 ZNRF3-AS1 SUGT1P3 RALY DGKZ AL442128.2 SLC11A2 ENSG00000178882 CDRT4 SP6 RN7SKP114 ETV5
GATC PAQR8 ACVR2A MT-ND6 SCMH1 CACYBP CAPRIN2 ENSG00000278513 GCFC2 RUNX1T1 ENSG00000253688 OLFML3 SLC22A2 LTBR CROCCP2 MARVELD1 CDS1 PCID2 TFAP4 CWC25 ST3GAL1 BOD1 CCDC92 CDYL-AS1 SGSM1
KCNB1 TMEM245 ACTR1B RAB31 LOC124903852 ITGAE ENSG00000255236 TMEM17 ENSG00000276576 DACT3-AS1 ENSG00000279161 SLC35B1 ENSG00000279422 KDM4C ELOVL2-AS1 TUBA1B PLA2G6 ALDH3B1 KCNAB2 FHAD1 GEMIN8 ISL1 ID2 RPS2P31 GPBAR1
LINC02028 EEF1AKMT3 FHIP2A MITF PAXBP1-AS1 RDX TRIAP1 FAM114A1 BICDL1 SSH1 ADAM22 ICE2 WNT3 MUC4 AP005202.1 AC074194.1 AC068473.5 AMOTL1 SLC38A2-AS1 ISY1 PROSER3 GLIPR1L2 FBLN7 ENHO ARHGDIB
MIR4492 ENSG00000242759 GNA11 LINC02609 RANBP3 C2orf92 LOC107984643 LOC124900316 DAB2IP INPP5F ACTN2 RP9P TBCK TCF7L2 KCTD14 ENSG00000251396 NME9 S100A2 SPHK2 NNT ZNF510 SMARCAD1-DT FAM181B SPRY4 CDK12
MT-TT CTDP1-DT KHK ENSG00000257545 MET SVEP1 DNAAF1 ANKRD40 KCTD7 FAM13B SSU72-AS1 SPG21 DNAJC27-AS1 RAB7B ZNF639 LRRC23 CMAS RORA-AS1 SYBU WNT7B GEMIN7 BCL7C CDH3-AS1 CBR3-AS1 LMBRD1
PRMT3 ELOVL2 ST6GALNAC6 CDK17 ZNF473 ENSG00000198948 KAT6A PON2 AL592114.3 MED15 IKZF2 HASPIN LEMD2 NXPE3 CUL4A RNF141 ANKDD1A MAN1C1 SH2D7 ISY1-RAB43 P3H4 PSKH2 EGLN2 ASB6 SLC38A2
SEMA5A AC010198.1 ENSG00000235790 ANXA8L1 GLI2 VSIG10 SLC66A1 HDAC2 CDC14B PALM CDC16 AP1G1 DIRC3 AC110769.2 U2AF2 KDM2A AKR7A2 PIAS2 SHISAL2B CBFA2T2 ADGRV1 MGAT5B SLC16A1 PKMYT1 MT-TI
FBXL5 CBX6 CRYGN MT-RNR2 VRK3 TPM3P9 HSPB6 ENSG00000248884 SMPD2 FBXO2 FOXN3 RBMS1 RPL18 DNAI1 STAT1 SLC30A1 BLZF1 MIR4289 DNAJC27 AGK SIRT2 GABRA5 ACTR3 AK4 FYN
AMT MARK4 ENSG00000203706 GNB4 HSDL1 ENSG00000268061 MFSD12 FER1L6-AS1 ALPK2 KCTD18 FAM222B USP25 CDH11 ENSG00000275110 ACER3 RIC8B ZNF664 ARID4A ENSG00000226419 AC005786.2 MAPRE2 IDH2 ENSG00000168852 FAM89A CSK
ENSG00000228624 EIF4G1 MT-TF DIAPH1 SUPT4H1 MIR6124 ASH1L ATP5F1A GPAM P2RY6 SYNJ1 FSTL3 EIF2AK3-DT PPIL6 AMD1 HSPB7 SCNN1A LIMS1 AC114488.3 ENSG00000260093 KCTD11 MIR4727 CHMP4B AL512408.1 MGAT5
DUSP1 NHSL1

Factor: HAND1 (heart and neural crest derivatives expressed 1)
